# serine hydrolase activity

Organism: Saccharomyces cerevisiae S288C
Source: Gene Ontology annotations
Aspect: molecular function
Evidence codes: HDA high-throughput direct assay

Catalysis of the hydrolysis of a substrate by a catalytic mechanism that involves a catalytic triad consisting of a serine nucleophile that is activated by a proton relay involving an acidic residue (e.g. aspartate or glutamate) and a basic residue (usually histidine).

Genes annotated directly (4):
- EHT1 (medium-chain fatty acid ethyl ester synthase/esterase): enables, HDA PMID:14645503
- LDH1 (triacylglycerol lipase): enables, HDA PMID:14645503
- YJU3 (acylglycerol lipase): enables, HDA PMID:14645503
- ATG42 (carboxypeptidase C): enables, HDA PMID:14645503

Further genes annotated to more specific terms (17):
PRC1, PCP1, IMP2, SSY5, PIM1, PRB1, NAN1, IMP1, SEC11, RBD2, KEX1, DAP2, NMA111, RRT12, YSP3, KEX2, STE13

Identifier: GO:0017171
Parent terms: is a hydrolase activity
Child terms with annotated genes: serine-type peptidase activity (18)
